# regulation of ryanodine-sensitive calcium-release channel activity (GO:0060314)

Organism: Homo sapiens
Source: miEAA, GO Annotations indirect mature

microRNAs (426):
hsa-miR-6867-5p, hsa-miR-3622a-5p, hsa-miR-342-5p, hsa-miR-3672, hsa-miR-6829-3p, hsa-miR-149-5p, hsa-miR-4514, hsa-miR-181d-5p, hsa-miR-5691, hsa-miR-940, hsa-miR-26b-5p, hsa-miR-646, hsa-miR-4789-3p, hsa-miR-130b-3p, hsa-miR-4664-5p, hsa-miR-6715b-5p, hsa-miR-4446-5p, hsa-miR-7854-3p, hsa-miR-367-3p, hsa-miR-451b, hsa-miR-3158-5p, hsa-miR-541-5p, hsa-miR-873-3p, hsa-miR-519c-5p, hsa-miR-493-3p,
hsa-miR-7851-3p, hsa-miR-6887-5p, hsa-let-7b-5p, hsa-miR-3166, hsa-miR-335-5p, hsa-miR-619-3p, hsa-miR-4453, hsa-miR-1324, hsa-miR-4294, hsa-miR-4311, hsa-miR-517-5p, hsa-miR-4651, hsa-miR-4742-5p, hsa-miR-4455, hsa-miR-548c-3p, hsa-miR-6845-5p, hsa-miR-147a, hsa-miR-4439, hsa-miR-548g-5p, hsa-miR-1827, hsa-miR-603, hsa-miR-143-3p, hsa-miR-6513-3p, hsa-miR-6802-3p, hsa-miR-106a-3p,
hsa-miR-8068, hsa-miR-8085, hsa-miR-3911, hsa-miR-302c-5p, hsa-miR-891b, hsa-miR-4469, hsa-miR-3198, hsa-miR-4639-5p, hsa-miR-664b-3p, hsa-miR-202-5p, hsa-miR-500b-3p, hsa-miR-6768-5p, hsa-miR-4671-3p, hsa-miR-1279, hsa-miR-1304-5p, hsa-miR-3616-3p, hsa-miR-6856-5p, hsa-miR-1296-3p, hsa-miR-16-5p, hsa-miR-4266, hsa-miR-4779, hsa-miR-6784-5p, hsa-miR-6822-3p, hsa-miR-8055, hsa-miR-557,
hsa-miR-31-3p, hsa-miR-943, hsa-miR-196b-5p, hsa-miR-320a-3p, hsa-miR-518d-5p, hsa-miR-548aj-5p, hsa-miR-330-3p, hsa-miR-4692, hsa-miR-664a-3p, hsa-miR-5193, hsa-miR-6855-3p, hsa-miR-363-3p, hsa-miR-136-5p, hsa-miR-3680-3p, hsa-miR-4751, hsa-miR-1227-3p, hsa-miR-4763-3p, hsa-miR-142-3p, hsa-miR-3125, hsa-miR-634, hsa-miR-4696, hsa-miR-4729, hsa-miR-4659a-3p, hsa-miR-30c-5p, hsa-miR-4784,
hsa-miR-99a-5p, hsa-miR-6756-5p, hsa-miR-18b-5p, hsa-miR-4496, hsa-miR-6514-5p, hsa-miR-19a-5p, hsa-miR-5582-3p, hsa-miR-6499-3p, hsa-miR-374b-5p, hsa-miR-423-3p, hsa-miR-3666, hsa-miR-6754-3p, hsa-miR-598-3p, hsa-miR-570-5p, hsa-miR-1305, hsa-miR-548aw, hsa-miR-6505-5p, hsa-miR-6758-5p, hsa-miR-5698, hsa-miR-6754-5p, hsa-miR-24-3p, hsa-miR-4662a-3p, hsa-miR-4268, hsa-miR-548ar-3p, hsa-miR-4644,
hsa-miR-4710, hsa-miR-301b-3p, hsa-miR-218-5p, hsa-miR-548ag, hsa-miR-424-3p, hsa-miR-5692c, hsa-miR-548f-5p, hsa-miR-1228-5p, hsa-miR-4506, hsa-miR-3652, hsa-miR-369-3p, hsa-miR-4271, hsa-miR-3613-3p, hsa-miR-5681a, hsa-miR-4269, hsa-miR-4270, hsa-miR-4659b-5p, hsa-miR-642a-5p, hsa-miR-4448, hsa-miR-1184, hsa-miR-583, hsa-miR-185-5p, hsa-miR-8485, hsa-miR-3194-3p, hsa-miR-6845-3p,
hsa-miR-4659b-3p, hsa-miR-34a-5p, hsa-miR-4667-3p, hsa-miR-6847-5p, hsa-miR-548z, hsa-miR-889-3p, hsa-miR-122-5p, hsa-miR-19b-1-5p, hsa-miR-4513, hsa-miR-548x-5p, hsa-miR-19a-3p, hsa-miR-6873-5p, hsa-miR-5590-3p, hsa-miR-4435, hsa-miR-1-3p, hsa-miR-374a-5p, hsa-miR-32-5p, hsa-miR-3163, hsa-miR-6780b-5p, hsa-miR-4325, hsa-miR-520a-5p, hsa-miR-100-5p, hsa-miR-4481, hsa-miR-196a-5p, hsa-miR-3167,
hsa-miR-5011-5p, hsa-miR-4725-3p, hsa-miR-142-5p, hsa-miR-6893-5p, hsa-miR-6857-3p, hsa-miR-596, hsa-miR-495-5p, hsa-miR-1468-3p, hsa-miR-6080, hsa-miR-6838-5p, hsa-miR-644a, hsa-miR-455-3p, hsa-miR-550b-2-5p, hsa-miR-362-3p, hsa-miR-6837-3p, hsa-miR-4530, hsa-miR-744-5p, hsa-miR-525-5p, hsa-miR-1250-3p, hsa-miR-329-3p, hsa-miR-1261, hsa-miR-548ba, hsa-miR-6747-5p, hsa-miR-6773-3p, hsa-miR-3180-5p,
hsa-miR-579-3p, hsa-miR-331-3p, hsa-miR-890, hsa-miR-548ai, hsa-miR-4430, hsa-miR-382-5p, hsa-miR-6859-5p, hsa-miR-1470, hsa-miR-539-5p, hsa-miR-548e-3p, hsa-miR-493-5p, hsa-miR-412-3p, hsa-miR-497-5p, hsa-miR-502-5p, hsa-miR-4433b-3p, hsa-miR-488-5p, hsa-miR-3135a, hsa-miR-3150b-3p, hsa-let-7g-3p, hsa-miR-3120-3p, hsa-miR-15a-5p, hsa-miR-577, hsa-miR-92b-3p, hsa-miR-523-5p, hsa-miR-526a-5p,
hsa-miR-1910-5p, hsa-miR-3136-5p, hsa-miR-6731-5p, hsa-miR-4457, hsa-let-7a-5p, hsa-miR-302f, hsa-miR-5571-3p, hsa-miR-6783-5p, hsa-miR-608, hsa-miR-129-5p, hsa-miR-5010-3p, hsa-miR-5590-5p, hsa-miR-6772-3p, hsa-miR-6747-3p, hsa-miR-7-5p, hsa-miR-193b-3p, hsa-miR-6812-5p, hsa-miR-151b, hsa-miR-122b-3p, hsa-miR-4770, hsa-miR-19b-3p, hsa-miR-642a-3p, hsa-miR-4280, hsa-miR-543, hsa-miR-519a-5p,
hsa-miR-5589-3p, hsa-miR-181a-5p, hsa-miR-7975, hsa-miR-6888-5p, hsa-miR-21-5p, hsa-miR-4502, hsa-miR-4262, hsa-miR-520h, hsa-miR-2113, hsa-miR-19b-2-5p, hsa-miR-6864-3p, hsa-miR-2052, hsa-let-7f-5p, hsa-miR-4708-5p, hsa-miR-6730-3p, hsa-miR-876-5p, hsa-miR-4735-3p, hsa-miR-640, hsa-miR-199a-5p, hsa-miR-3646, hsa-miR-520c-5p, hsa-miR-3123, hsa-miR-3925-5p, hsa-miR-507, hsa-miR-548f-3p,
hsa-miR-520g-5p, hsa-miR-137-3p, hsa-miR-4745-5p, hsa-miR-484, hsa-miR-6737-5p, hsa-miR-5582-5p, hsa-miR-301a-3p, hsa-miR-518e-5p, hsa-miR-4282, hsa-miR-384, hsa-miR-548h-3p, hsa-miR-33a-3p, hsa-miR-505-5p, hsa-miR-6765-5p, hsa-miR-653-5p, hsa-miR-103a-3p, hsa-miR-92a-3p, hsa-miR-1207-5p, hsa-miR-143-5p, hsa-miR-5580-3p, hsa-miR-548a-3p, hsa-miR-511-3p, hsa-miR-548bb-3p, hsa-miR-21-3p, hsa-miR-2115-5p,
hsa-miR-1233-5p, hsa-miR-6879-3p, hsa-miR-297, hsa-miR-4261, hsa-miR-155-5p, hsa-miR-513a-3p, hsa-miR-3135b, hsa-miR-4309, hsa-miR-504-3p, hsa-miR-5696, hsa-let-7a-2-3p, hsa-miR-1915-5p, hsa-miR-4441, hsa-miR-340-5p, hsa-miR-6804-5p, hsa-miR-642b-3p, hsa-miR-223-5p, hsa-miR-1911-5p, hsa-miR-8079, hsa-miR-22-3p, hsa-miR-4295, hsa-miR-1301-5p, hsa-miR-6502-5p, hsa-miR-4760-3p, hsa-miR-561-3p,
hsa-miR-4306, hsa-miR-6791-3p, hsa-miR-6762-5p, hsa-miR-5692b, hsa-miR-548an, hsa-miR-518f-5p, hsa-miR-450b-5p, hsa-miR-1277-5p, hsa-miR-1290, hsa-miR-595, hsa-miR-6760-5p, hsa-miR-206, hsa-miR-7158-3p, hsa-miR-648, hsa-miR-181b-5p, hsa-miR-186-3p, hsa-miR-382-3p, hsa-miR-873-5p, hsa-miR-449b-3p, hsa-miR-3714, hsa-miR-6778-5p, hsa-miR-519b-5p, hsa-miR-7855-5p, hsa-miR-574-5p, hsa-miR-586,
hsa-miR-374c-5p, hsa-miR-193a-3p, hsa-miR-424-5p, hsa-miR-561-5p, hsa-miR-8057, hsa-miR-513c-3p, hsa-miR-146a-5p, hsa-miR-139-5p, hsa-miR-625-5p, hsa-miR-1205, hsa-miR-548az-3p, hsa-miR-5693, hsa-miR-410-3p, hsa-miR-7856-5p, hsa-miR-3606-3p, hsa-miR-6766-5p, hsa-miR-6835-3p, hsa-miR-151a-5p, hsa-miR-423-5p, hsa-miR-181c-5p, hsa-miR-1273h-3p, hsa-miR-4659a-5p, hsa-miR-3916, hsa-miR-522-5p, hsa-miR-6077,
hsa-miR-4534, hsa-miR-2276-5p, hsa-miR-4284, hsa-miR-613, hsa-miR-6882-5p, hsa-miR-4777-5p, hsa-miR-6749-3p, hsa-miR-3148, hsa-miR-6841-3p, hsa-miR-365a-3p, hsa-miR-6088, hsa-miR-6830-5p, hsa-miR-195-5p, hsa-miR-6792-5p, hsa-miR-567, hsa-miR-3611, hsa-miR-6892-3p, hsa-miR-6805-3p, hsa-miR-6819-5p, hsa-miR-9-3p, hsa-miR-3973, hsa-miR-548d-3p, hsa-miR-130a-3p, hsa-miR-15b-5p, hsa-miR-520g-3p,
hsa-miR-4682, hsa-miR-4293, hsa-miR-4422, hsa-miR-31-5p, hsa-miR-1246, hsa-miR-1245a, hsa-miR-375-3p, hsa-miR-1289, hsa-miR-6818-5p, hsa-miR-6808-5p, hsa-miR-454-3p, hsa-miR-4771, hsa-miR-433-3p, hsa-miR-548ac, hsa-miR-17-3p, hsa-miR-6742-5p, hsa-miR-3941, hsa-miR-6795-5p, hsa-miR-8082, hsa-let-7c-3p, hsa-miR-655-3p, hsa-miR-4538, hsa-miR-4668-5p, hsa-miR-25-3p, hsa-miR-1276,
hsa-miR-18a-5p
